GO term: ascospore formation
Species: Nakaseomyces glabratus CBS 138
Database: Gene Ontology annotations
Description: The process in which cells that are products of meiosis acquire the specialized features of ascospores. Ascospores are generally found in clusters of four or eight spores within a single mother cell, the ascus, and are characteristic of the ascomycete fungi (phylum Ascomycota).
Identifier: GO:0030437
Synonyms: ascospore biosynthesis
Parent terms: is a reproductive process in single-celled organism; is a sexual sporulation resulting in formation of a cellular spore; is a cell development; is a meiotic cell cycle process
Child terms with annotated genes: ascospore-type prospore assembly (10); ascospore wall biogenesis (2)
Aspect: biological process
Evidence codes: IEA electronic annotation

Genes annotated directly: acts upstream of or within, IEA (4):
CAGL0E06160g, CAGL0K03201g, NTH1, TPS1

Further genes annotated to more specific terms (10):
ECM33, CAGL0L10472g, GAS5, VPS34, CAGL0G06358g, CAGL0K02761g, VPS27, CAGL0I07271g, CAGL0J10450g, CAGL0G06754g
